Set: DG(18:1n9/0:0/22:1n9)
Species: Homo sapiens
Database: Harmonizome dataset HMDB Metabolites of Enzymes
Link: http://www.hmdb.ca/metabolites/HMDB56200
Set type: metabolite
Association: protein-metabolite associations by manual literature curation
Measurement: association by literature curation

Genes (108):
- ARHGEF2 (Rho/Rac guanine nucleotide exchange factor 2)
- PRKCE (protein kinase C epsilon)
- DAGLA (diacylglycerol lipase alpha)
- KSR1 (kinase suppressor of ras 1)
- MYO9B (myosin IXB)
- DGKA (diacylglycerol kinase alpha)
- PLCH1 (phospholipase C eta 1)
- PRKCG (protein kinase C gamma)
- PLCB1 (phospholipase C beta 1)
- PLCG2 (phospholipase C gamma 2)
- DGKG (diacylglycerol kinase gamma)
- DGAT2L6 (diacylglycerol O-acyltransferase 2 like 6)
- PITPNM1 (phosphatidylinositol transfer protein membrane associated 1)
- VAV2 (vav guanine nucleotide exchange factor 2)
- PLEKHM3 (pleckstrin homology domain containing M3)
- DAGLB (diacylglycerol lipase beta)
- DGKE (diacylglycerol kinase epsilon)
- PNPLA2 (patatin like domain 2, triacylglycerol lipase)
- UNC13A (unc-13 homolog A)
- DGKH (diacylglycerol kinase eta)
- CDC42BPB (CDC42 binding protein kinase beta)
- LIPF (lipase F, gastric type)
- TRPC6 (transient receptor potential cation channel subfamily C member 6)
- LPL (lipoprotein lipase)
- DGAT1 (diacylglycerol O-acyltransferase 1)
- RASSF1 (Ras association domain family member 1)
- RAF1 (Raf-1 proto-oncogene, serine/threonine kinase)
- PLCD1 (phospholipase C delta 1)
- PNLIP (pancreatic lipase)
- AWAT1 (acyl-CoA wax alcohol acyltransferase 1)
- PLPP3 (phospholipid phosphatase 3)
- PNPLA3 (patatin like domain 3, 1-acylglycerol-3-phosphate O-acyltransferase)
- DGKD (diacylglycerol kinase delta)
- GAL3ST1 (galactose-3-O-sulfotransferase 1)
- PLCD4 (phospholipase C delta 4)
- AGK (acylglycerol kinase)
- PLCH2 (phospholipase C eta 2)
- PRKCA (protein kinase C alpha)
- PLEKHM1 (pleckstrin homology and RUN domain containing M1)
- LIPG (lipase G, endothelial type)
- PNLIPRP1 (pancreatic lipase related protein 1)
- PNLIPRP2 (pancreatic lipase related protein 2 (gene/pseudogene))
- PRKCQ (protein kinase C theta)
- VAV3 (vav guanine nucleotide exchange factor 3)
- UNC13C (unc-13 homolog C)
- MOGAT1 (monoacylglycerol O-acyltransferase 1)
- DGKK (diacylglycerol kinase kappa)
- PLCD3 (phospholipase C delta 3)
- PCYT1A (phosphate cytidylyltransferase 1A, choline)
- PLCB3 (phospholipase C beta 3)
- SGMS1 (sphingomyelin synthase 1)
- PLPP2 (phospholipid phosphatase 2)
- DEF8 (differentially expressed in FDCP 8 homolog)
- CDS2 (CDP-diacylglycerol synthase 2)
- PRKCI (protein kinase C iota)
- CDS1 (CDP-diacylglycerol synthase 1)
- PLCB4 (phospholipase C beta 4)
- PRKD1 (protein kinase D1)
- LIPE (lipase E, hormone sensitive type)
- MOGAT2 (monoacylglycerol O-acyltransferase 2)
- MOGAT3 (monoacylglycerol O-acyltransferase 3)
- ARHGAP29 (Rho GTPase activating protein 29)
- RAPGEF2 (Rap guanine nucleotide exchange factor 2)
- DGKI (diacylglycerol kinase iota)
- BRAF (B-Raf proto-oncogene, serine/threonine kinase)
- AWAT2 (acyl-CoA wax alcohol acyltransferase 2)
- ROCK2 (Rho associated coiled-coil containing protein kinase 2)
- ARAF (A-Raf proto-oncogene, serine/threonine kinase)
- TNS2 (tensin 2)
- DGKQ (diacylglycerol kinase theta)
- CDIPT (CDP-diacylglycerol--inositol 3-phosphatidyltransferase)
- CDC42BPG (CDC42 binding protein kinase gamma)
- GMIP (GEM interacting protein)
- KSR2 (kinase suppressor of ras 2)
- RASGRP1 (RAS guanyl releasing protein 1)
- DGAT2 (diacylglycerol O-acyltransferase 2)
- CHPT1 (choline phosphotransferase 1)
- PLCB2 (phospholipase C beta 2)
- PRKD3 (protein kinase D3)
- PNLIPRP3 (pancreatic lipase related protein 3)
- PRKCH (protein kinase C eta)
- PRKCB (protein kinase C beta)
- CEL (carboxyl ester lipase)
- TRPC7 (transient receptor potential cation channel subfamily C member 7)
- PRKCZ (protein kinase C zeta)
- ROCK1 (Rho associated coiled-coil containing protein kinase 1)
- ARHGEF28 (Rho guanine nucleotide exchange factor 28)
- SLC27A1 (solute carrier family 27 member 1)
- RASGRP2 (RAS guanyl releasing protein 2)
- CIT (citron rho-interacting serine/threonine kinase)
- UNC13B (unc-13 homolog B)
- LIPC (lipase C, hepatic type)
- PRKCD (protein kinase C delta)
- PNPLA4 (patatin like domain 4, phospholipase and triacylglycerol lipase)
- DGKB (diacylglycerol kinase beta)
- PLCG1 (phospholipase C gamma 1)
- PGS1 (phosphatidylglycerophosphate synthase 1)
- AKAP13 (A-kinase anchoring protein 13)
- TRPC3 (transient receptor potential cation channel subfamily C member 3)
- RASGRP4 (RAS guanyl releasing protein 4)
- PRKD2 (protein kinase D2)
- ARHGAP45 (Rho GTPase activating protein 45)
- CDC42BPA (CDC42 binding protein kinase alpha)
- PLCE1 (phospholipase C epsilon 1)
- SGMS2 (sphingomyelin synthase 2)
- PLPP1 (phospholipid phosphatase 1)
- STAC3 (SH3 and cysteine rich domain 3)
- PLCZ1 (phospholipase C zeta 1)
